microRNA set: SLC1A4
Species: Homo sapiens
Database: miEAA, miRTarBase mature

microRNAs (29):
- hsa-let-7b-5p
- hsa-miR-124-3p
- hsa-miR-128-3p
- hsa-miR-1284
- hsa-miR-140-3p
- hsa-miR-192-5p
- hsa-miR-215-5p
- hsa-miR-216a-3p
- hsa-miR-3138
- hsa-miR-329-3p
- hsa-miR-335-5p
- hsa-miR-3619-3p
- hsa-miR-362-3p
- hsa-miR-3681-3p
- hsa-miR-3941
- hsa-miR-448
- hsa-miR-4643
- hsa-miR-4731-3p
- hsa-miR-4776-5p
- hsa-miR-4786-5p
- hsa-miR-4789-5p
- hsa-miR-4800-5p
- hsa-miR-4801
- hsa-miR-484
- hsa-miR-603
- hsa-miR-615-3p
- hsa-miR-7114-5p
- hsa-miR-7974
- hsa-miR-8485
